Set: periampullary
Species: Homo sapiens
Database: Harmonizome dataset GeneRIF Biological Term Annotations
Set type: biological term
Association: gene-biological term associations from literature-supported statements describing functions of genes
Measurement: association by literature curation

Genes (8):
KRAS, PIK3CA, BRAF, CDX2, MTAP, MUC2, HGS, PKM
